# GO0045351 type i interferon biosynthetic process

Organism: Mus musculus
Source: miEAA, miRWalk GO mature

microRNAs (1):
mmu-miR-24-3p
